# cation channel complex (GO:0034703)

Organism: Caenorhabditis elegans
Source: WormEnrichr library GO Cellular Component AutoRIF Predicted zscore
Set type: genes predicted for the term from their co-expression with genes already linked to it

Genes (199):
abts-3, acr-12, acr-2, acy-2, aex-3, amt-3, apt-9, arcp-1, B0222.1, bug-1, C06E7.2, C34B4.3, cab-1, cah-2, cal-4, cdka-1, cest-19, cha-1, che-12, cho-1, ckr-1, cle-1, clh-2, cmk-1, cpna-5,
daf-37, dgk-5, DH11.5, dmsr-8, dop-1, dop-2, dop-3, dop-5, drn-1, dyn-1, eat-4, egl-2, egl-21, exp-2, F02C12.2, F10E7.9, F20A1.4, F20D6.8, F25E5.16, F28E10.1, F32B5.7, F44G4.7, F54G2.1, F57C7.4, flp-1,
flp-9, frm-8, frpr-2, frpr-9, gar-1, gar-2, gbb-2, gcy-18, gcy-32, gcy-8, glb-24, glc-3, glr-1, glr-5, gpr-158, H01G02.3, H10E21.5, H11E01.3, ida-1, ilcr-1, irk-1, jip-1, jnk-1, K02F2.5, K05F1.6,
K09E4.4, kcnl-1, kcnl-3, klp-13, kvs-1, kvs-2, kvs-3, lgc-38, lgc-39, lgc-4, lgc-56, lgc-57, lgc-58, lge-1, lim-4, lite-1, lron-5, lron-6, madd-4, marc-5, mec-1, mec-17, mec-18, mec-4, mec-7,
mec-9, mfsd-6, mgl-3, mpz-1, mtd-1, nca-2, ncx-4, nep-11, nhr-158, nlp-14, nlp-21, nlp-99, nmr-1, nmr-2, npr-16, npr-18, npr-2, npr-27, npr-29, npr-3, npr-7, nrsn-1, nrx-1, nssp-70, oig-5,
pde-1, pde-4, pdf-1, pdfr-1, pgal-1, pghm-1, plc-1, pll-1, prhg-1, ptl-1, qui-1, R02D5.6, R05G9.5, R13H7.2, rab-3, rbf-1, rga-6, rgs-6, rimb-1, sad-1, sbt-1, scd-2, seb-3, ser-2, shk-1,
shw-1, sipa-1, slo-2, snet-1, snn-1, snt-4, sol-1, sphr-1, srsy-2, sue-1, syd-1, T06G6.3, T12A7.2, T27A10.2, T28D6.5, tag-180, tbc-16, tbc-18, tbc-8, tmem-132, trk-1, trp-2, twk-17, twk-43, tyra-3,
ubc-17, unc-10, unc-103, unc-104, unc-13, unc-14, unc-18, unc-2, unc-25, unc-41, unc-46, unc-58, unc-77, unc-79, unc-80, W05F2.7, W05H12.1, xbx-9, Y106G6G.2, Y73F8A.5, ZC443.4, ZC581.9, ZK265.7, ZK54.3
